Organism: Caenorhabditis elegans
Source: WormEnrichr library GO Biological Process AutoRIF
Set type: genes linked to the term through PubMed papers that mention both

Genes (79):
- lin-3 (EGF-like domain-containing protein;Protein lin-3)
- unc-2 (Voltage-dependent calcium channel type A subunit alpha-1)
- glr-1 (Glutamate receptor 1)
- let-23 (Receptor tyrosine-protein kinase let-23;receptor protein-tyrosine kinase)
- cye-1 (G1/S-specific cyclin-E)
- ced-9 (Apoptosis regulator ced-9)
- dat-1 (Sodium-dependent dopamine transporter)
- nlg-1 (Carboxylesterase type B domain-containing protein;Neuroligin-1)
- unc-13 (Phorbol ester/diacylglycerol-binding protein unc-13;Protein kinase C)
- glp-1 (glp-1/Notch intracellular domain)
- wrm-1 (Armadillo repeat-containing protein wrm-1)
- slo-2 (RCK N-terminal domain-containing protein)
- ced-10 (Ras-related protein ced-10)
- cav-1 (Caveolin;Caveolin-1)
- cul-4 (Cullin-4)
- mig-5 (Segment polarity protein dishevelled homolog mig-5)
- amx-2 (monoamine oxidase)
- unc-101 (AP-1 complex subunit mu-1-I;MHD domain-containing protein)
- rab-3 (Ras-related protein Rab-3)
- unc-6 (Netrin unc-6)
- smc-4 (Structural maintenance of chromosomes protein 4)
- vhp-1 (Tyrosine-protein phosphatase vhp-1;protein-tyrosine-phosphatase)
- hlh-30 (Helix-loop-helix protein 30)
- inx-8 (Innexin-8)
- rde-4 (DRBM domain-containing protein)
- egl-5 (Homeobox protein egl-5)
- F46C5.9 (WD_REPEATS_REGION domain-containing protein)
- egl-43 (Zinc finger protein egl-43)
- rbg-3 (Rab-GAP TBC domain-containing protein)
- inx-19 (Innexin-19)
- dsb-2 (Double-Strand Break factor)
- sun-1 (Sun domain-containing protein 1)
- dpy-27 (Chromosome condensation protein dpy-27)
- bkip-1 (BK channel Interacting Protein)
- cosa-1 (Cyclin N-terminal domain-containing protein)
- unc-5 (Netrin receptor unc-5)
- eat-4 (Major facilitator superfamily (MFS) profile domain-containing protein;putative vesicular glutamate transporter eat-4)
- dop-1 (Dopamine receptor 1)
- ckk-1 (Calcium/calmodulin-dependent protein kinase kinase)
- hsp-4 (Endoplasmic reticulum chaperone BiP homolog;Heat shock 70 kDa protein D)
- rho-1 (Ras-like GTP-binding protein rhoA)
- sys-1 (Beta-catenin homolog sys-1)
- dbl-1 (Protein dbl-1)
- ced-4 (Cell death protein 4)
- daf-16 (Forkhead box protein O)
- swsn-4 (SWI/SNF chromatin remodeling complex core catalytic subunit swsn-4)
- hsp-16.2 (Heat shock protein hsp-16.2;SHSP domain-containing protein)
- pcn-1 (Proliferating cell nuclear antigen)
- wdr-23 (DDB1- and CUL4-associated factor 11 homolog)
- mom-5 (Protein mom-5)
- rsa-2 (Regulator of spindle assembly protein 2)
- hsp-6 (Heat shock protein hsp-6)
- kgb-1 (GLH-binding kinase 1)
- inx-21 (Innexin)
- nipi-3 (Protein nipi-3)
- ced-3 (Cell death protein 3 subunit p17)
- sma-6 (Serine/threonine-protein kinase receptor sma-6)
- dsb-1 (Double-Strand Break factor)
- dsh-2 (DiSHevelled related)
- cav-2 (Caveolin-2)
- fos-1 (Transcription factor fos-1)
- inx-14 (Innexin-14)
- inx-9 (Innexin)
- cebp-1 (CCAAT/enhancer-binding protein homolog 1)
- daf-4 (Cell surface receptor daf-4;Serine/threonine-protein kinase receptor;receptor protein serine/threonine kinase)
- gck-1 (Germinal center kinase 1;non-specific serine/threonine protein kinase)
- ins-11 (B-chain-like peptide)
- inx-22 (Innexin)
- cmk-1 (Calcium/calmodulin-dependent protein kinase type 1)
- apr-1 (Adenomatous polyposis coli protein;Adenomatous polyposis coli protein-related protein 1)
- egl-19 (Voltage-dependent L-type calcium channel subunit alpha)
- daf-1 (Cell surface receptor daf-1)
- skn-1 (BZIP domain-containing protein;Protein skinhead-1)
- mig-2 (Ras-related C3 botulinum toxin substrate 1;Signal recognition particle protein)
- zyg-1 (putative serine/threonine-protein kinase zyg-1)
- arf-1 (ADP-ribosylation factor 1-like 2)
- crh-1 (CREB homolog crh-1)
- agef-1 (SEC7 domain-containing protein)
- egl-1 (Programmed cell death activator egl-1)

Gene set: negative regulation of cellular process (GO:0048523)
